Organism: Homo sapiens
Source: Harmonizome dataset GO Biological Process Annotations 2023
Set type: biological process
Association: gene-biological process associations from curated gene annotations
Measurement: association by literature curation

Genes (7):
- CYP27A1 (cytochrome P450 family 27 subfamily A member 1)
- SCARF1 (scavenger receptor class F member 1)
- SNX17 (sorting nexin 17)
- CYP7A1 (cytochrome P450 family 7 subfamily A member 1)
- CYP46A1 (cytochrome P450 family 46 subfamily A member 1)
- APOE (apolipoprotein E)
- AKR1D1 (aldo-keto reductase family 1 member D1)

Gene set: sterol catabolic process
The chemical reactions and pathways resulting in the breakdown of sterols, steroids with one or more hydroxyl groups and a hydrocarbon side-chain in the molecule. (Gene Ontology, GO_0016127)
Link: http://amigo.geneontology.org/amigo/term/GO_0016127
